# ARRDC2

Organism: Homo sapiens
Source: miEAA, NPInter mature

microRNAs (26):
hsa-miR-490-3p hsa-miR-218-1-3p hsa-miR-4329 hsa-miR-154-3p hsa-miR-4292 hsa-miR-612 hsa-miR-133a-3p hsa-miR-557 hsa-miR-7-2-3p hsa-miR-744-3p hsa-miR-133b hsa-miR-3065-3p hsa-miR-214-3p hsa-miR-378c hsa-miR-132-3p hsa-miR-1285-3p hsa-miR-331-3p hsa-miR-23a-3p hsa-miR-431-3p hsa-miR-765 hsa-miR-650 hsa-miR-769-3p hsa-miR-378a-3p hsa-miR-212-3p hsa-miR-3139
hsa-miR-23b-3p
